CHAC1 (Homo sapiens): relations recorded in curated interaction databases

CHAC1 interacts with RHOXF2 (IntAct/BioGRID/HPRD) [PMID 16189514]; SCG5 (BioGRID) [PMID 33961781]; VIPR2 (BioGRID) [PMID 33961781].